microRNA set: mir-101
Species: Homo sapiens
Database: miEAA, miRBase Family precursor

microRNAs (2):
- hsa-mir-101-2
- hsa-mir-101-1
